GO term: cytosolic [4Fe-4S] assembly targeting complex
Species: Rattus norvegicus
Database: Gene Ontology annotations
Description: A protein complex capable of condensing two 2Fe-2S clusters into one 4Fe-4S center in the cytoplasm and nucleus. In humans it consists of MMS19, CIAO1, CIAO2A/CIAO2B, CIAO3. MMS19, CIAO1 and CIAO2A/CIAO2B form a tight 'core' complex, whereas CIAO3 is an 'external' component of this complex.
Identifier: GO:0097361
Synonyms: CIA targeting complex
Parent terms: is a intracellular protein-containing complex; is a iron-sulfur cluster assembly complex
Aspect: cellular component
Evidence codes: IBA biological aspect of ancestor; IEA electronic annotation; ISO sequence orthology; ISS sequence or structural similarity

Genes annotated directly (7):
- Ciao1 (cytosolic iron-sulfur assembly component 1): part of, IEA; ISS; IBA; ISO
- Ciao2a (cytosolic iron-sulfur assembly component 2A): part of, ISO
- Ciao2b (cytosolic iron-sulfur assembly component 2B): part of, IBA; IEA; ISO
- Ciao3 (cytosolic iron-sulfur assembly component 3): part of, ISS; IBA; ISO
- Ciapin1 (cytokine induced apoptosis inhibitor 1): part of, ISO
- Mms19 (MMS19 cytosolic iron-sulfur assembly component): part of, IBA; IEA; ISO
- Ndor1 (NADPH dependent diflavin oxidoreductase 1): part of, IEA; ISO
